# Spontaneous pain sensation

Organism: Homo sapiens
Source: Human Phenotype Ontology gene annotations

Spontaneous pain is a kind of neuropathic pain which occurs without an identifiable trigger.

Genes with this phenotype in their diseases (5):
- SCN1A (sodium voltage-gated channel alpha subunit 1): Familial or sporadic hemiplegic migraine (ORPHA:569, occasional)
- ATP1A2 (ATPase Na+/K+ transporting subunit alpha 2): Familial or sporadic hemiplegic migraine (ORPHA:569, occasional)
- PRRT2 (proline rich transmembrane protein 2): Familial or sporadic hemiplegic migraine (ORPHA:569, occasional)
- PMP22 (peripheral myelin protein 22): Charcot-Marie-Tooth disease type 1A (ORPHA:101081, occasional)
- CACNA1A (calcium voltage-gated channel subunit alpha1 A): Familial or sporadic hemiplegic migraine (ORPHA:569, occasional)

Identifier: HP:0010833
Parent terms: is a Abnormality of pain sensation
